# Top 500 up genes for SARS-CoV-2 late-stage infection in human female blood from GSE161731

Organism: Homo sapiens
Source: Enrichr library COVID-19 Related Gene Sets 2021
Set type: gene sets from coronavirus studies: infection signatures, host interactors and screen hits
Resource: https://maayanlab.cloud/covid19/

Genes (497):
AARS2, ABCA3, ABCF3, ABHD15, ABHD4, ABL1, ABR, ACTN1, ADAM19, ADAMTS14, ADAMTSL5, ADCY3, ADD1, AGAP2, AHDC1, AKNA, AKT2, ALKBH5, AMBRA1, ANKRD52, ANKRD55, ANKRD9, AP2B1, AP3B2, AP3D1,
ARHGAP1, ARHGAP25, ARHGAP30, ARHGAP45, ARHGEF11, ARID3B, ARRDC2, ASMT, ATF7, ATG2A, ATN1, ATP2A3, ATXN2L, AXIN1, BAG6, BAHD1, BCL9L, BCR, BET1L, BHLHE40, BICRA, BRD4, BRPF3, BTBD9, CACTIN,
CAD, CAMTA2, CANT1, CAPN15, CAPN2, CAPS, CARD11, CARM1, CASC3, CBX4, CBX6, CC2D1B, CCDC86, CCDC97, CCNK, CDC25B, CDK12, CEP250, CERS2, CHAF1A, CHERP, CHST7, CHTF8, CIC, CLDN15,
CLEC16A, CLSTN1, CLUH, CMIP, CNOT3, COPS7B, CPT1A, CROCC, CRTC2, CSF1, CSNK1D, CTDP1, CUL9, CXCR2, CYB5D1, CYB5R1, DAB2, DAP, DCAF11, DCTN1, DDA1, DDX23, DDX51, DENND1A, DGCR8,
DGKQ, DHX16, DHX38, DIAPH1, DLGAP4, DMTN, DNAJC5, DNM2, DPF2, DVL2, DVL3, E2F4, EDC4, EHD4, EHMT1, ELF4, ELK1, ELL, ELMO1, ENO2, EPHB4, EPS15L1, ERF, EVL, EXOC7,
FAM193A, FAM229A, FAM53B, FAM53C, FASN, FAXDC2, FBH1, FBRS, FBRSL1, FBXO46, FHIP2B, FLII, FOXJ2, FOXK2, FOXO4, FOXP3, FRMD8, FURIN, FXR2, FZR1, GALNT10, GALNT6, GALT, GATAD2A, GCC1,
GGA3, GIGYF1, GIT1, GLI4, GLUL, GLYR1, GMEB2, GNB1, GPR132, GTF3C1, GTPBP1, GYS1, H2BC21, HBM, HDAC7, HK1, HNRNPUL1, HPCAL1, HPS1, HRH2, HS6ST1, IKBKG, IL10RA, IL18BP, IL2RB,
ILRUN, INPPL1, INTS1, IP6K1, IQCN, IQSEC1, IRAG1, ITGA5, ITPR3, JADE2, JOSD1, JUN, KAT7, KCNH2, KCTD17, KCTD21, KDM5C, KDM6B, KHNYN, KHSRP, KIF21B, KIF3C, KLC2, KLF2, KLHL21,
KLHL26, KMT2B, KREMEN1, KRT8, L3MBTL2, LASP1, LCP2, LDB1, LENG8, LETM1, LIG1, LITAF, LPCAT3, LRFN3, LRP10, LRRC14, LRRC59, LSS, LZTR1, MADD, MAFK, MAN2A2, MAN2B2, MAP4, MAP7D1,
MAPK7, MAPKAPK2, MAPKBP1, MARCHF8, MAST3, MED12, MED15, MEF2D, MFAP1, MFN2, MICAL2, MID1IP1, MIDN, MINDY1, MINK1, MKNK2, MLLT1, MLLT6, MNT, MON1A, MRM1, MRNIP, MSN, MYADM, MYH9,
MYO18A, MYO1C, MYO9B, NATD1, NCOR2, NDE1, NDRG1, NDRG3, NDST1, NEDD4L, NFE2L1, NFKB1, NISCH, NLRP12, NLRP6, NMT1, NPIPB13, NPLOC4, NUAK2, NUDCD3, NUMA1, OGDH, OSBP2, OSBPL7, P2RY8,
PACS2, PACSIN2, PANK4, PANX2, PCBP1, PCNX3, PDE4A, PEX6, PFKP, PGGHG, PHF12, PHF19, PHRF1, PI4KB, PIEZO1, PIK3CD, PIK3R5, PIM2, PIP5K1C, PITPNM1, PKD1, PLA2G6, PLCD1, PLEC, PLEKHM1,
PLEKHM2, PLK3, PLXNA2, PLXNA3, PNRC1, POLDIP3, POLE, POLG, POLR2A, POM121C, PPDPF, PPP1R10, PPP1R18, PPP1R9B, PPP6R1, PPP6R2, PREX1, PRICKLE3, PROCA1, PRR12, PRR5L, PRRC2A, PSD4, PSKH1, PTBP1,
PTPN23, PTPN7, PXN, RAB11FIP3, RAB11FIP4, RAB35, RAB5B, RALGDS, RAPGEF1, RASL10A, RASSF5, RAVER1, RBM14, RBM23, RBM38, RECQL5, RELA, RERE, RETREG2, REXO1, RFX1, RNF123, RNF4, RNF40, RNF44,
RNPEP, RPAP1, RPTOR, RUNX3, RXRA, RXRB, SAMD4B, SASH3, SBF1, SBK1, SBNO2, SELENON, SETD1A, SF1, SF3A1, SGSM2, SH2B1, SH3BP5L, SH3KBP1, SH3RF3, SHC1, SKI, SLA2, SLC12A4, SLC16A5,
SLC22A17, SLC2A1, SLC35A4, SLC35C1, SLC38A10, SLC38A12, SLC39A13, SLC45A1, SLC4A2, SLC7A5, SLC9A1, SLX4, SMARCC2, SMG5, SMG7, SMIM1, SNN, SP2, SPATA2, SPATA21, SPOCK2, SPTB, SREBF2, SRF, SRRM2,
SRSF4, ST3GAL1, ST6GALNAC6, STAT5A, STAT6, STIM1, STK10, STK11IP, STX1A, SUN2, SYMPK, SYTL3, SZT2, TAF1C, TAF6, TANGO2, TAOK2, TBC1D20, TBC1D25, TBCD, TBL1X, TECPR1, TEX261, TJAP1, TLE3,
TLNRD1, TM9SF4, TMBIM1, TMEM120B, TMEM127, TMEM184B, TMEM250, TMEM94, TMPRSS6, TNK2, TNRC18, TNS1, TPM3, TRAF7, TRIM26, TRIM41, TRIM8, TRMU, TSPAN14, TTC22, TTLL12, TUBGCP6, TULP3, UBAP2L, UBE2O,
UBE2R2, UBQLN4, ULK1, ULK3, UPF1, USP19, VRK3, WBP11, WBP2, WDFY4, WDR1, WDR6, WDR81, WDTC1, WIPF1, WIPF2, WIPI2, WIZ, WWP2, XPC, XYLT2, YY1AP1, ZBED1, ZBTB4, ZC3H18,
ZC3H4, ZDHHC5, ZER1, ZFAND3, ZFP36, ZMIZ2, ZNF142, ZNF185, ZNF213, ZNF316, ZNF335, ZNF341, ZNF384, ZNF592, ZNF598, ZNF646, ZNF687, ZNF707, ZNF710, ZNF777, ZSWIM4, ZSWIM8

Study: GSE161731
